Organism: Drosophila melanogaster
Source: FlyEnrichr library GO Biological Process GeneRIF Predicted zscore
Set type: genes predicted for the term from their co-expression with genes already linked to it

Genes (127):
- nito (spenito)
- CycD (Cyclin D)
- dx (deltex)
- fs(1)h (female sterile (1) homeotic)
- hb (hunchback)
- Chd1 (Chromodomain-helicase-DNA-binding protein 1)
- Atg13 (Autophagy-related 13)
- Drep2 (DNA fragmentation factor-related protein 2)
- Gem3 (Gemin 3)
- smg (smaug)
- yem (yemanuclein)
- Nost (Nostrin)
- stx (stuxnet)
- Jarid2 (Jumonji, AT rich interactive domain 2)
- Tao (Tao)
- Cenp-C (Centromeric protein-C)
- CycE (Cyclin E)
- asp (abnormal spindle)
- Ubr3 (Ubr3 ubiquitin ligase)
- kis (kismet)
- mahe (maheshvara)
- Mi-2 (Mi-2)
- ovo (ovo)
- Atg17 (Autophagy-related 17)
- JIL-1 (JIL-1 kinase)
- Kdm5 (Lysine demethylase 5)
- Cbl (Cbl proto-oncogene)
- Nup153 (Nucleoporin 153kD)
- rig (rigor mortis)
- wde (windei)
- jvl (javelin-like)
- mu2 (mutator 2)
- brat (brain tumor)
- woc (without children)
- Lsd-2 (Lipid storage droplet-2)
- ADD1 (ADD domain-containing protein 1)
- Duox (Dual oxidase)
- PDZ-GEF (PDZ domain-containing guanine nucleotide exchange factor)
- Tlk (Tousled-like kinase)
- ssp2 (short spindle 2)
- chif (chiffon)
- Blm (Bloom syndrome helicase)
- spn-E (spindle E)
- E23 (Early gene at 23)
- lin (lines)
- S6KL (S6 Kinase Like)
- hop (hopscotch)
- east (enhanced adult sensory threshold)
- Ptp61F (Protein tyrosine phosphatase 61F)
- SuUR (Suppressor of Under-Replication)
- Polr2A (RNA polymerase II subunit A)
- srl (spargel)
- mask (multiple ankyrin repeats single KH domain)
- Gug (Grunge)
- cno (canoe)
- CycA (Cyclin A)
- Set8 (SET domain containing 8)
- gwl (greatwall)
- Sirt1 (Sirtuin 1)
- Girdin (girdin)
- rin (rasputin)
- nej (nejire)
- Pcl (Polycomblike)
- mnb (minibrain)
- Top1 (Topoisomerase 1)
- ago (archipelago)
- Brca2 (BRCA2, DNA repair associated)
- tral (trailer hitch)
- BicD (Bicaudal D)
- dom (domino)
- elg1 (enhanced level of genomic instability 1)
- slpr (slipper)
- stwl (stonewall)
- mbt (mushroom bodies tiny)
- enok (enoki mushroom)
- Pc (Polycomb)
- Sse (Separase)
- dup (double parked)
- retn (retained)
- otu (ovarian tumor)
- Ptp69D (Protein tyrosine phosphatase 69D)
- rictor (rapamycin-insensitive companion of Tor)
- mod(mdg4) (modifier of mdg4)
- Fs(2)Ket (Female sterile (2) Ketel)
- me31B (maternal expression at 31B)
- rno (rhinoceros)
- E(bx) (Enhancer of bithorax)
- lilli (lilliputian)
- Crtc (CREB-regulated transcription coactivator)
- sstn (stepping stone)
- chm (chameau)
- Mgtor (Megator)
- fzr (fizzy-related)
- msl-1 (male-specific lethal 1)
- osa (osa)
- CTCF (CTCF)
- Nup358 (Nucleoporin 358kD)
- dco (discs overgrown)
- G9a (G9a)
- Sec16 (Secretory 16)
- Tl (Toll)
- Scm (Sex comb on midleg)
- raptor (raptor)
- Capr (Caprin)
- for (foraging)
- jing (jing)
- tws (twins)
- rdx (roadkill)
- Topors (Topoisomerase I-interacting protein)
- Ada2b (transcriptional Adaptor 2b)
- wisp (wispy)
- Ranbp21 (Ranbp21)
- Aps (Aps pyrophosphatase)
- tor (torso)
- lola (longitudinals lacking)
- Cp190 (Centrosomal protein 190kD)
- skd (skuld)
- polybromo (polybromo)
- gcl (germ cell-less)
- cal1 (chromosome alignment defect 1)
- Sfmbt (Scm-related gene containing four mbt domains)
- Acf (ATP-dependent chromatin assembly factor large subunit)
- SoYb (Sister of Yb)
- zld (zelda)
- RYBP (Ring and YY1 Binding Protein)
- H (Hairless)
- Art4 (Arginine methyltransferase 4)

Set: behavioral response to ethanol (GO:0048149)
